GO term: glycerone-phosphate O-acyltransferase activity
Species: Macaca mulatta
Database: Gene Ontology annotations
Description: Catalysis of the reaction: acyl-CoA + glycerone phosphate = 1-acylglycerone 3-phosphate + CoA.
Identifier: GO:0016287
Parent terms: is a O-acetyltransferase activity
Aspect: molecular function
Evidence codes: IBA biological aspect of ancestor; IEA electronic annotation

Genes annotated directly (1):
- GNPAT (glyceronephosphate O-acyltransferase): enables, IEA; IBA
